glycine transmembrane transporter activity
Candida albicans SC5314, Gene Ontology annotations

Enables the transfer of glycine from one side of a membrane to the other. Glycine is aminoethanoic acid.

Identifier: GO:0015187
Parent terms: is a neutral L-amino acid transmembrane transporter activity; is a carboxylic acid transmembrane transporter activity
Aspect: molecular function
Evidence codes: IBA biological aspect of ancestor

Genes annotated directly (3):
- CAALFM_CR04920WA (uncharacterized protein): enables, IBA
- YMC1 (organic acid transporter): enables, IBA
- YMC2 (Ymc2p): enables, IBA
